# alveolar lamellar body membrane

Organism: Mus musculus
Source: Gene Ontology annotations
Aspect: cellular component
Evidence codes: IDA direct assay; IEA electronic annotation; ISO sequence orthology

The lipid bilayer surrounding an alveolar lamellar body, a specialized secretory organelle found in type II pneumocytes and involved in the synthesis, secretion, and reutilization of pulmonary surfactant.

Genes annotated directly (3):
- Abca3 (ATP-binding cassette, sub-family A member 3): located in, IDA PMID:11940594; IDA (part of pulmonary alveolar type 2 cell; part of lung alveolus) PMID:14982840; ISO; IEA
- Lamp3 (lysosomal-associated membrane protein 3): located in, IDA (part of pulmonary alveolar type 2 cell; part of lung alveolus) PMID:14982840; ISO; IEA
- Tmem63b (transmembrane protein 63b): located in, IEA; ISO

Identifier: GO:0097233
Parent terms: is a lamellar body membrane; part of alveolar lamellar body
